GO term: negative regulation of fat cell proliferation
Species: Macaca mulatta
Database: Gene Ontology annotations
Description: Any process that stops or decreases the rate or extent of fat cell proliferation.
Identifier: GO:0070345
Synonyms: down regulation of fat cell proliferation; down-regulation of fat cell proliferation; downregulation of fat cell proliferation; negative regulation of adipocyte proliferation; negative regulation of adipose cell proliferation
Parent terms: is a negative regulation of cell population proliferation; is a regulation of fat cell proliferation
Regulates: negatively regulates fat cell proliferation
Aspect: biological process
Evidence codes: IEA electronic annotation

Genes annotated directly (3):
- E2F1 (E2F transcription factor 1): involved in, IEA
- E2F3 (E2F transcription factor 3): involved in, IEA
- TREM2 (triggering receptor expressed on myeloid cells 2): involved in, IEA
